# nutritional deficiency disease

Organism: Xenopus laevis
Source: Alliance of Genome Resources disease annotations
Evidence codes: IEA electronic annotation

A nutrition disease that is characterized by deficiency of a nutritional element, such as a vitamin, mineral, carbohydrate, protein, fat, or general energy content.

Associated genes (16):
- slc30a2.L (solute carrier family 30 member 2 L homeolog): implicated via orthology, IEA based on SLC30A2 (Hsa)
- slc30a2.S (solute carrier family 30 member 2 S homeolog): implicated via orthology, IEA based on SLC30A2 (Hsa)
- vdr.L (vitamin D receptor L homeolog): implicated via orthology, IEA based on VDR (Hsa) | marker via orthology, IEA based on VDR (Hsa)
- nadsyn1.L (NAD synthetase 1 L homeolog): implicated via orthology, IEA based on NADSYN1 (Hsa)
- cyp27b1.L (cytochrome P450 family 27 subfamily B member 1 L homeolog): marker via orthology, IEA based on CYP27B1 (Hsa) | implicated via orthology, IEA based on CYP27B1 (Hsa)
- cyp24a1.S (cytochrome P450 family 24 subfamily A member 1 S homeolog): marker via orthology, IEA based on CYP24A1 (Hsa)
- vcam1.L (vascular cell adhesion molecule 1 L homeolog): marker via orthology, IEA based on VCAM1 (Hsa)
- cyp2r1.S (cytochrome P450 family 2 subfamily R member 1 S homeolog): marker via orthology, IEA based on CYP2R1 (Hsa)
- vcam1.S (vascular cell adhesion molecule 1 S homeolog): marker via orthology, IEA based on VCAM1 (Hsa)
- gc.S (group-specific component (vitamin D binding protein) S homeolog): implicated via orthology, IEA based on GC (Hsa) | marker via orthology, IEA based on GC (Hsa)
- cyp27b1.S (cytochrome P450 family 27 subfamily B member 1 S homeolog): implicated via orthology, IEA based on CYP27B1 (Hsa) | marker via orthology, IEA based on CYP27B1 (Hsa)
- dhcr7.L (7-dehydrocholesterol reductase L homeolog): implicated via orthology, IEA based on DHCR7 (Hsa)
- dhcr7.S (7-dehydrocholesterol reductase S homeolog): implicated via orthology, IEA based on DHCR7 (Hsa)
- cyp24a1.L (cytochrome P450 family 24 subfamily A member 1 L homeolog): marker via orthology, IEA based on CYP24A1 (Hsa)
- cyp2r1.L (cytochrome P450 family 2 subfamily R member 1 L homeolog): marker via orthology, IEA based on CYP2R1 (Hsa)
- vdr.S (vitamin D receptor S homeolog): implicated via orthology, IEA based on VDR (Hsa) | marker via orthology, IEA based on VDR (Hsa)

Further genes annotated to more specific terms (75):
- avp.L (arginine vasopressin L homeolog)
- avp.S (arginine vasopressin S homeolog)
- baat.S (bile acid-CoA:amino acid N-acyltransferase S homeolog)
- bglap.S (bone gamma-carboxyglutamate protein S homeolog)
- cblif.L (cobalamin binding intrinsic factor L homeolog)
- cbs.L (cystathionine-beta-synthase L homeolog)
- cbs.S (cystathionine-beta-synthase S homeolog)
- clcn5.L (chloride channel, voltage-sensitive 5 L homeolog)
- cldn16.S (claudin 16 S homeolog)
- cldn19.L (claudin 19 L homeolog)
- cldn19.S (claudin 19 S homeolog)
- cnnm2.L (cyclin and CBS domain divalent metal cation transport mediator 2 L homeolog)
- cnnm2.S (cyclin and CBS domain divalent metal cation transport mediator 2 homeolog S)
- cth.L (cystathionine gamma-lyase L homeolog)
- cth.S (cystathionine gamma-lyase S homeolog)
- cyp1a1.L (cytochrome P450 family 1 subfamily A member 1 L homeolog)
- cyp1a1.S (cytochrome P450 family 1 subfamily A member 1 S homeolog)
- cyp3a4.2.L (cytochrome P450 family 3 subfamily A member 4, gene 2 L homeolog)
- cyp3a4.L (cytochrome P450 family 3 subfamily A member 4, gene 1 L homeolog)
- egf.L (epidermal growth factor L homeolog)
- fam20c.L (family with sequence similarity 20 member C L homeolog)
- fam20c.S (family with sequence similarity 20 member C S homeolog)
- fgf2.L (fibroblast growth factor 2 L homeolog)
- fgf2.S (fibroblast growth factor 2 S homeolog)
- fgf23.2.L (fibroblast growth factor 23, gene 2 L homeolog)
- fgf23.2.S (fibroblast growth factor 23, gene 2 S homeolog)
- fgf23.L (fibroblast growth factor 23, gene 1 L homeolog)
- fgf23.S (fibroblast growth factor 23, gene 1 S homeolog)
- fut2.L (fucosyltransferase 2 (H blood group) L homeolog)
- fut2.S (fucosyltransferase 2 (H blood group) S homeolog)
- fxyd2.L (FXYD domain containing ion transport regulator 2 L homeolog)
- fxyd2.S (FXYD domain containing ion transport regulator 2 S homeolog)
- ggcx.L (gamma-glutamyl carboxylase L homeolog)
- gpx1.L (glutathione peroxidase 1 L homeolog)
- gpx1.S (glutathione peroxidase 1 S homeolog)
- gpx3.L (glutathione peroxidase 3 L homeolog)
- gpx3.S (glutathione peroxidase 3 S homeolog)
- gsr.L (glutathione reductase L homeolog)
- hcfc1.L (host cell factor C1 L homeolog)
- hcfc1.S (host cell factor C1 S homeolog)
- itga2.L (integrin subunit alpha 2 L homeolog)
- lmbrd1.L (LMBR1 domain containing 1 L homeolog)
- mmachc.L (metabolism of cobalamin associated C L homeolog)
- mmadhc.L (metabolism of cobalamin associated D L homeolog)
- mmadhc.S (metabolism of cobalamin associated D S homeolog)
- mthfr.L (methylenetetrahydrofolate reductase (NAD(P)H) L homeolog)
- mthfr.S (methylenetetrahydrofolate reductase (NAD(P)H) S homeolog)
- mtr.L (5-methyltetrahydrofolate-homocysteine methyltransferase L homeolog)
- mtrr.L (5-methyltetrahydrofolate-homocysteine methyltransferase reductase L homeolog)
- phex.L (phosphate regulating endopeptidase X-linked L homeolog)
- phex.S (phosphate regulating endopeptidase X-linked S homeolog)
- pomc.L (proopiomelanocortin L homeolog)
- pomc.S (proopiomelanocortin S homeolog)
- prdx1.L (peroxiredoxin 1 L homeolog)
- prdx1.S (peroxiredoxin 1 S homeolog)
- rragd.L (Ras related GTP binding D L homeolog)
- rragd.S (Ras related GTP binding D S homeolog)
- slc19a2.L (solute carrier family 19 member 2 L homeolog)
- slc19a2.S (solute carrier family 19 member 2 S homeolog)
- slc19a3.2.L (solute carrier family 19 member 3 gene 2 L homeolog)
- slc34a3.L (solute carrier family 34 (type II sodium/phosphate cotransporter), member 3 L homeolog)
- slc34a3.S (solute carrier family 34 (type II sodium/phosphate cotransporter), member 3 S homeolog)
- slc39a4.S (solute carrier family 39 (zinc transporter), member 4 S homeolog)
- slc46a1.L (solute carrier family 46 (folate transporter), member 1 L homeolog)
- slc52a1.L (solute carrier family 52 (riboflavin transporter), member 1 L homeolog)
- tcn2.L (transcobalamin 2 L homeolog)
- tcn2.S (transcobalamin 2 S homeolog)
- tf.L (transferrin L homeolog)
- tf.S (transferrin S homeolog)
- thap11.L (THAP domain containing 11 L homeolog)
- thap11.S (THAP domain containing 11 S homeolog)
- tnf.L (tumor necrosis factor L homeolog)
- tnf.S (tumor necrosis factor S homeolog)
- trpm6.L (transient receptor potential cation channel, subfamily M, member 6 L homeolog)
- ttpa.L (tocopherol (alpha) transfer protein L homeolog)

Identifier: DOID:5113
Synonyms: deficiency disease; deficiency diseases
Parent terms: is a Malnutrition
Child terms with annotated genes: Keshan disease (4); primary hypomagnesemia (11); iron deficiency anemia (8); riboflavin deficiency (1); Zinc Deficiency (1); Avitaminosis (59)
